Blood Clotting Cascade(Mus musculus)
Mus musculus (genes given as human orthologs), Harmonizome dataset WikiPathways Pathways 2014

Link: http://www.wikipathways.org/instance/WP460_r71727
Set type: pathway

Genes (19):
- F11 (coagulation factor XI)
- FGA (fibrinogen alpha chain)
- VWF (von Willebrand factor)
- PLAT (plasminogen activator, tissue type)
- F8 (coagulation factor VIII)
- F7 (coagulation factor VII)
- FGB (fibrinogen beta chain)
- FGG (fibrinogen gamma chain)
- PLG (plasminogen)
- SERPINE1 (serpin family E member 1)
- F5 (coagulation factor V)
- F12 (coagulation factor XII)
- F9 (coagulation factor IX)
- F13B (coagulation factor XIII B chain)
- SERPINB2 (serpin family B member 2)
- F2 (coagulation factor II, thrombin)
- PLAU (plasminogen activator, urokinase)
- SERPINF2 (serpin family F member 2)
- F10 (coagulation factor X)
